ileus
Homo sapiens, DISEASES (Jensen lab), experiments channel; confidence from 1 to 5

A condition caused by the lack of intestinal PERISTALSIS or INTESTINAL MOTILITY without any mechanical obstruction. This interference of the flow of INTESTINAL CONTENTS often leads to INTESTINAL OBSTRUCTION. Ileus may be classified into postoperative, inflammatory, metabolic, neurogenic, and drug-induced.

Identifier: DOID:8440
Synonyms: ileus of intestine
Parent terms: is a intestinal obstruction

Genes annotated directly: confidence 1, TIGA (4):
- ATP12A (ATPase H+/K+ transporting non-gastric alpha2 subunit)
- CT83 (cancer/testis antigen 83)
- RNF17 (ring finger protein 17)
- SLC6A14 (solute carrier family 6 member 14)

Genes annotated directly: confidence 2, TIGA (4):
CTSE PM20D1 RAB7B SLC26A9
